# regulation of multicellular organismal development

Organism: Xenopus tropicalis
Source: Gene Ontology annotations
Aspect: biological process
Evidence codes: IEA electronic annotation

Any process that modulates the frequency, rate or extent of multicellular organismal development.

Genes annotated directly: acts upstream of or within, IEA (9):
add1 bmp4 bmp7 bmpr2 ccn1 frzb2 runx1 sfrp1 zbtb16

Further genes annotated to more specific terms (169):
thbs1 rflnb mturn lrrtm4 ism1 plxnc1 daam2 zfyve27 ncmap lrrc15 tmem64 ambra1 adgrb2 gp5 krit1 prmt1 amigo2 neurl3 fxr1 plxnb3 lama2 slitrk6 lama5 chodl kdrl
neurl1 tiam1 hey2 tenm4 LOC101734770 ss18l1 aplnr sars1 lrrc24 rflna errfi1 tie1 helt numb bhlhe40 serpine1 aggf1 gpr137b frx1l LOC100485014 syndig1 ulk1 slitrk5 cst7 thbs2
dusp6 pou5f3.2 tek mafb wnt11 rtn4rl1 nf2 ptpn13 vash2 lama1 rbm15 slitrk4 klhl25 sema4d ahsg clstn1 adgrb1 tnk2 gata3 slitrk3 serpinf1 pithd1 dlst ctr9 lrrtm1
rnf10 tnmd hes2 rtn4rl2 esr-5 pthlh vash1 zfp36l2 tnfrsf21 hes5.4 tesc cemip2 fbxw7 cnmd bglap plxnd1 siglec15l ppp1r16b inpp5d fosl1 bcl6 dbnl hes5.10 amigo3 ovol2
notch3 kdr numbl angptl7 sox9 hes6.2 tmem119 bhlhe41 hes6 bmpr1b gbx2 maff csf3 fbn1 lama3 extl3 XB5720005 adgrb3 mkrn2 hes7.2 clstn2 nr2c2 rapgef3 p4htm apold1
hes5.8 hes1 zfpm1 ovol3 hes3 plxnb1 egfl6 slitrk2 kdm1a gata2 mydgf dct hes5.2 dbn1 enpp1 hes5 kat2b amigo1 loxl2 srpx2 znf335 fmr1 ecm1 prtg sh3rf1
hes4 plxnb2 gdf5 mgp slitrk1 lrrc4b tnfsf11 trip12 il34 foxd3 ppp2r3c clstn3 lama4 ulk2 gbx2.2 sox6 mtdh LOC116411524 tmem178a

Identifier: GO:2000026
Parent terms: is a regulation of developmental process; is a regulation of multicellular organismal process
Regulates: regulates multicellular organism development
Child terms with annotated genes: regulation of epithelial cell differentiation (10); regulation of embryonic development (8); regulation of nervous system development (83); regulation of heart growth (2); regulation of cartilage development (9); regulation of biomineral tissue development (8); regulation of vasculature development (28); regulation of bone development (2); regulation of hemopoiesis (27)
